Gene-disease associations from all sources, text mining included, DisGeNET
Organism: Homo sapiens
Each line gives the genes, then the name.

SARS1 -> NEURODEVELOPMENTAL DISORDER WITH MICROCEPHALY, ATAXIA, AND SEIZURES
GEMIN4 -> NEURODEVELOPMENTAL DISORDER WITH MICROCEPHALY, CATARACTS, AND RENAL ABNORMALITIES
TRAPPC6B -> NEURODEVELOPMENTAL DISORDER WITH MICROCEPHALY, EPILEPSY, AND BRAIN ATROPHY
PRUNE1 -> NEURODEVELOPMENTAL DISORDER WITH MICROCEPHALY, HYPOTONIA, AND VARIABLE BRAIN ANOMALIES
VARS1 -> NEURODEVELOPMENTAL DISORDER WITH MICROCEPHALY, SEIZURES, AND CORTICAL ATROPHY
ARHGEF2 -> NEURODEVELOPMENTAL DISORDER WITH MIDBRAIN AND HINDBRAIN MALFORMATIONS
ZSWIM6 -> NEURODEVELOPMENTAL DISORDER WITH MOVEMENT ABNORMALITIES, ABNORMAL GAIT, AND AUTISTIC FEATURES
RERE, ATN1 -> NEURODEVELOPMENTAL DISORDER WITH OR WITHOUT ANOMALIES OF THE BRAIN, EYE, OR HEART
GRIN1 -> NEURODEVELOPMENTAL DISORDER WITH OR WITHOUT HYPERKINETIC MOVEMENTS AND SEIZURES, AUTOSOMAL DOMINANT
GRIN1 -> NEURODEVELOPMENTAL DISORDER WITH OR WITHOUT HYPERKINETIC MOVEMENTS AND SEIZURES, AUTOSOMAL RECESSIVE
GRIA4 -> NEURODEVELOPMENTAL DISORDER WITH OR WITHOUT SEIZURES AND GAIT ABNORMALITIES
GABBR2 -> NEURODEVELOPMENTAL DISORDER WITH POOR LANGUAGE AND LOSS OF HAND SKILLS
PLAA -> NEURODEVELOPMENTAL DISORDER WITH PROGRESSIVE MICROCEPHALY, SPASTICITY, AND BRAIN ANOMALIES
IRF2BPL -> NEURODEVELOPMENTAL DISORDER WITH REGRESSION, ABNORMAL MOVEMENTS, LOSS OF SPEECH, AND SEIZURES
DHX30 -> NEURODEVELOPMENTAL DISORDER WITH SEVERE MOTOR IMPAIRMENT AND ABSENT LANGUAGE
WDR45B, FOXK2 -> NEURODEVELOPMENTAL DISORDER WITH SPASTIC QUADRIPLEGIA AND BRAIN ABNORMALITIES WITH OR WITHOUT SEIZURES
UFC1 -> NEURODEVELOPMENTAL DISORDER WITH SPASTICITY AND POOR GROWTH
WARS2 -> NEURODEVELOPMENTAL DISORDER, MITOCHONDRIAL, WITH ABNORMAL MOVEMENTS AND LACTIC ACIDOSIS, WITH OR WITHOUT SEIZURES
NF1 -> NEUROFIBROMATOSIS, FAMILIAL SPINAL
TRNW -> NEUROGASTROINTESTINAL SYNDROME, MITOCHONDRIAL
PTRH2 -> NEUROLOGIC, ENDOCRINE, AND PANCREATIC DISEASE, MULTISYSTEM, INFANTILE-ONSET
RYR1 -> NEUROMUSCULAR DISEASE, CONGENITAL, WITH UNIFORM TYPE 1 FIBER (disorder)
CTSD -> NEURONAL CEROID LIPOFUSCINOSIS DUE TO CATHEPSIN D DEFICIENCY
HSPB8 -> NEURONOPATHY, DISTAL HEREDITARY MOTOR, TYPE IIA
HSPB1 -> NEURONOPATHY, DISTAL HEREDITARY MOTOR, TYPE IIB
HSPB3 -> NEURONOPATHY, DISTAL HEREDITARY MOTOR, TYPE IIC
FBXO38 -> NEURONOPATHY, DISTAL HEREDITARY MOTOR, TYPE IID
WARS1 -> NEURONOPATHY, DISTAL HEREDITARY MOTOR, TYPE IX
REEP1 -> NEURONOPATHY, DISTAL HEREDITARY MOTOR, TYPE VB
GDAP1 -> NEUROPATHY, AXONAL, WITH VOCAL CORD PARESIS, AUTOSOMAL RECESSIVE
EGR2 -> NEUROPATHY, CONGENITAL HYPOMYELINATING, 1, AUTOSOMAL DOMINANT
EGR2, MPZ -> NEUROPATHY, CONGENITAL HYPOMYELINATING, 1, AUTOSOMAL RECESSIVE
MPZ, MAPK14, RHO, TRDN, UNC5D -> NEUROPATHY, CONGENITAL HYPOMYELINATING, 2
CNTNAP1, MAPK14, TRDN, UNC5D -> NEUROPATHY, CONGENITAL HYPOMYELINATING, 3
SLC25A46 -> NEUROPATHY, HEREDITARY MOTOR AND SENSORY, TYPE VIB
SPTLC2 -> NEUROPATHY, HEREDITARY SENSORY AND AUTONOMIC, TYPE IC
SPTLC2 -> NEUROPATHY, HEREDITARY SENSORY AND AUTONOMIC, TYPE IC, SEVERE
SCN9A, SCN1A-AS1 -> NEUROPATHY, HEREDITARY SENSORY AND AUTONOMIC, TYPE IID
DST, DST-AS1 -> NEUROPATHY, HEREDITARY SENSORY AND AUTONOMIC, TYPE VI
SCN11A -> NEUROPATHY, HEREDITARY SENSORY AND AUTONOMIC, TYPE VII
